# PMC6291487-Table 1.XLSX-Up-UpGenes

Organism: Homo sapiens
Source: Enrichr library Rummagene signatures
Set type: gene sets mined from supplementary tables of open-access papers
Resource: https://rummagene.com/

Labelled up (183):
ABAT, ABCG2, ABHD17C, ACE2, ACSM3, ADIG, ADM, ALLC, ANKRD1, ANKZF1, APCS, APOA1, ARRDC2, ARRDC3, ASPN, ASTN1, BBOX1, BMP2, BMP4, C1QTNF12, C1QTNF7, CALR3, CCDC184, CCL18, CCL3,
CCL3L1, CCL3L3, CCN2, CCNG2, CDHR1, CEP192, CFAP54, CHAF1B, CLTRN, COL8A1, COMP, COPS7B, CPEB4, CSF2, CXCR2, CXCR4, CYP46A1, CYP4B1, DDC, DDIT4, DIPK1C, DSC1, EFNB1, EMILIN3, ENAM,
ENPP7, EXOG, FAM161A, FBXW8, FGF13, FGFBP3, FIBIN, FKBP5, FNDC1, FOXO3, FRZB, GABRB1, GADD45G, GAS2L2, GLDC, GLT8D2, GPR82, GRIK4, H2AB1, H2AB2, H2AB3, H3C13, H3C14, H3C15, HBA1,
HBA2, HBB, HBD, HIF3A, HOGA1, HP, HPR, IGFBP3, IP6K3, IQUB, JAK2, KCNS1, KLF8, KRTAP4-11, KRTAP4-12, KRTAP4-6, KRTAP4-7, KRTAP5-10, KRTAP5-2, KRTAP5-7, LENG9, LIFR, LIPI, LNX1, LRFN1,
LRRC17, LTBP2, MAMDC2, MAP2, MFAP4, MRGPRX2, MRGPRX3, MRGPRX4, MSTN, MTARC1, MTURN, NAALADL2, NAP1L3, NCKAP5, NEU4, NKG7, NPPA, NPPB, OGDHL, OMD, OR7A10, OR7A17, P2RY13, P3H2, PALM3,
PARM1, PCDH19, PDE7A, PHLDA1, PIK3R1, PIWIL4, PPFIA4, PPM1E, PRELP, PTGDR2, PWWP3B, RAB11FIP1, RASD1, RASL11B, RBM20, RGCC, RNF125, RNF182, SCGN, SCN2B, SFRP4, SHCBP1L, SHISA3, SLC16A9, SLC26A9,
SLC2A12, SLC2A4, SLC5A11, SLITRK4, SPACDR, SPINK5, SSC5D, ST8SIA2, SYT8, TAAR8, TAMALIN, TEX101, THAP3, TIMP4, TMEM132C, TMEM175, TMEM71, TNNI1, TNNT1, TSC22D3, TSPAN8, UPK3B, USP53, VNN1, VRTN,
WDR83, ZBTB16, ZNF107, ZNF189, ZNF208, ZNF729, ZNF91, ZNF99

Study: PMC6291487
